Organism: Rattus norvegicus
Source: miEAA, KEGG mature

microRNAs (41):
rno-miR-30b-5p rno-miR-21-5p rno-miR-21-3p rno-miR-106b-5p rno-miR-30c-5p rno-miR-18a-5p rno-miR-30c-1-3p rno-miR-29b-3p rno-miR-212-3p rno-miR-26b-5p rno-miR-16-5p rno-miR-30a-5p rno-miR-221-3p rno-miR-124-3p rno-miR-26a-5p rno-miR-499-5p rno-miR-29a-3p rno-let-7a-5p rno-miR-132-3p rno-miR-222-3p rno-miR-129-5p rno-miR-133a-3p rno-miR-216a-5p rno-miR-338-3p rno-miR-146a-5p
rno-miR-9a-5p rno-miR-27a-3p rno-miR-93-5p rno-miR-15b-5p rno-miR-322-5p rno-miR-144-3p rno-miR-363-3p rno-miR-351-5p rno-miR-384-5p rno-miR-351-3p rno-miR-1-3p rno-miR-199a-5p rno-miR-34a-5p rno-miR-27b-3p rno-miR-181a-5p rno-miR-98-5p

microRNA set: Small cell lung cancer
